# Premature adrenarche

Organism: Homo sapiens
Source: Human Phenotype Ontology gene annotations

Onset of adrenarche at an earlier age than usual.

Genes with this phenotype in their diseases (15):
- TAF4 (TATA-box binding protein associated factor 4): intellectual developmental disorder, autosomal dominant 73 (OMIM:620450, 1/1)
- USP7 (ubiquitin specific peptidase 7): Hao-Fountain syndrome due to USP7 mutation (OMIM:616863, 1/2)
- H6PD (hexose-6-phosphate dehydrogenase/glucose 1-dehydrogenase): Hyperandrogenism due to cortisone reductase deficiency (ORPHA:168588, occasional)
- SNRPN (small nuclear ribonucleoprotein polypeptide N): Prader-Willi syndrome due to paternal deletion of 15q11q13 type 2 (ORPHA:177904, frequent); Prader-Willi syndrome due to paternal deletion of 15q11q13 type 1 (ORPHA:177901, frequent); Prader-Willi syndrome due to maternal uniparental disomy of chromosome 15 (ORPHA:98754, occasional)
- KDM6B (lysine demethylase 6B): neurodevelopmental disorder with coarse facies and mild distal skeletal abnormalities (OMIM:618505, 1/1)
- HSD11B1 (hydroxysteroid 11-beta dehydrogenase 1): Hyperandrogenism due to cortisone reductase deficiency (ORPHA:168588, occasional)
- SIM1 (SIM bHLH transcription factor 1): SIM1-related Prader-Willi-like syndrome (ORPHA:398079, occasional)
- CYP11B1 (cytochrome P450 family 11 subfamily B member 1): Congenital adrenal hyperplasia due to 11-beta-hydroxylase deficiency (ORPHA:90795, frequent)
- OCA2 (OCA2 melanosomal transmembrane protein): Prader-Willi syndrome due to paternal deletion of 15q11q13 type 2 (ORPHA:177904, frequent); Prader-Willi syndrome due to paternal deletion of 15q11q13 type 1 (ORPHA:177901, frequent); Prader-Willi syndrome due to maternal uniparental disomy of chromosome 15 (ORPHA:98754, occasional)
- MAGEL2 (MAGE family member L2): Prader-Willi syndrome due to paternal deletion of 15q11q13 type 2 (ORPHA:177904, frequent); Prader-Willi syndrome due to paternal deletion of 15q11q13 type 1 (ORPHA:177901, frequent); Prader-Willi syndrome due to maternal uniparental disomy of chromosome 15 (ORPHA:98754, occasional)
- GRB10 (growth factor receptor bound protein 10): Silver-Russell syndrome due to maternal uniparental disomy of chromosome 7 (ORPHA:96182, occasional)
- FEM1B (fem-1 homolog B): neurodevelopmental disorder with behavioral, ear, and skeletal abnormalities (OMIM:621263, 1/1)
- HSD3B2 (hydroxy-delta-5-steroid dehydrogenase, 3 beta- and steroid delta-isomerase 2): Congenital adrenal hyperplasia due to 3-beta-hydroxysteroid dehydrogenase deficiency (ORPHA:90791, occasional)
- AMOTL1 (angiomotin like 1): craniofaciocardiohepatic syndrome (OMIM:621192, 1/1)
- NDN (necdin, MAGE family member): Prader-Willi syndrome due to paternal deletion of 15q11q13 type 2 (ORPHA:177904, frequent); Prader-Willi syndrome due to paternal deletion of 15q11q13 type 1 (ORPHA:177901, frequent); Prader-Willi syndrome due to maternal uniparental disomy of chromosome 15 (ORPHA:98754, occasional)

Identifier: HP:0012412
Parent terms: is a Early onset of sexual maturation
